# 15640797-Table1

Organism: Homo sapiens
Source: Harmonizome dataset GeneSigDB Published Gene Signatures
Set type: PubMedID
Association: gene-PubMedID associations by PubMedID of publication reporting gene signature
Measurement: association by data aggregation

Genes (16):
- ECM1 (extracellular matrix protein 1)
- COL5A3 (collagen type V alpha 3 chain)
- SERPINE1 (serpin family E member 1)
- PLAU (plasminogen activator, urokinase)
- COL5A1 (collagen type V alpha 1 chain)
- TGM3 (transglutaminase 3)
- IVL (involucrin)
- DSG3 (desmoglein 3)
- PPL (periplakin)
- S100A7 (S100 calcium binding protein A7)
- EPPK1 (epiplakin 1)
- NCOR2 (nuclear receptor corepressor 2)
- SPOCK1 (SPARC (osteonectin), cwcv and kazal like domains proteoglycan 1)
- CD40 (CD40 molecule)
- HOPX (HOP homeobox)
- RAD17 (RAD17 checkpoint clamp loader component)

Study: PMID:15640797
Link: http://genesigdb.org/genesigdb/signaturedetail.jsp?signatureId=15640797-Table1
